Gene set: Skin - Not Sun Exposed (Suprapubic) Female 60-69
Species: Homo sapiens
Database: Enrichr library GTEx Tissues V8 2023
Set type: genes expressed above or below average in a tissue or tissue sample
Resource: https://gtexportal.org/home/

Up-regulated or higher (100):
KLC3, PLA2G4F, CCL27, POU2F3, KRT1, SLC10A6, ZNF273, MFSD2A, TMEM45A, IL37, ANXA8L1, KRT77, GJB4, LAMB4, OR5P3, CLDN1, ATP6V1C2, VAV3, IFFO2, TFAP2A, IL20RB, TP63, TINCR, SBSN, GJB3,
ABCA12, DLX5, HOPX, TNFRSF19, TUFT1, KY, WEE1, KLF4, ADGRF4, TNS4, NECTIN4, GATA3, AADACL2, BNIPL, EXPH5, DEGS1, KCNK7, IL20RA, ETV3, LY6G6C, LIPK, DSC3, PGLYRP4, IRX3, GAN,
ZNF750, CAPNS2, LYPD6B, TGM5, KRT14, NKPD1, PPP1R14C, HS3ST6, ARSF, OR10A6, OR5P2, CASP14, SPTSSB, KRT80, COL17A1, BPIFC, GAL3ST4, IRF6, NR1D1, CLEC2A, ALOX12B, LGALSL, SACK1B, NIPAL4, DMKN,
RORA, XG, RDH12, STARD5, CARD18, SDR9C7, MYCL, COL7A1, RNF39, CDX4, WNT3, SPINT3, LIPM, WNT16, PNPLA1, KRTDAP, OVCH2, KRT23, ADGRF2P, SYT8, SERPINB7, C3orf52, WFDC5, CDHR1, ELOVL4
